Organism: Homo sapiens
Source: Enrichr library DepMap WG CRISPR Screens Broad CellLines 2019
Set type: genes whose CRISPR knockout reduces the fitness of a cancer cell line
Resource: https://depmap.org/

Genes (344):
LIPT1 TWF1 SNRPA SYPL2 ITIH4 BRD1 IHO1 POTEI CASC3 H2BC3 RXRA FOSL1 ZNF133 NEMF KRT18 KCTD10 TUFM KRT17 KRTDAP TP63 GGNBP2 MRPS30 YWHAZ SGCA TIPRL
PPP6R3 COL7A1 NDUFS3 PTDSS1 KMT2D RMND5A PPP2R2A CREBBP TAF1A RNASEH2A NFYA TMEM41B SAP130 RPIA ADNP SLC38A2 PFDN4 NCOA4 HAX1 SERF2 TDP2 XRCC1 RAD1 PSRC1 RANBP3
CHKA MRPS28 LIN52 ZC3H3 PTMA HSPA13 ARFGAP2 WDR48 BRAT1 TSLIG3C TMA7 CIRSR SDHAF1 MEMO1 TFPT AAAS MRPL23 ZBTB7A KMT2B BBS1 COA6 KCNA10 IGSF3 SLC22A17 WDR88
DYRK1A TM7SF2 UBE2O EIF2AK4 GTF3C3 TRIM49C SMARCA4 SMARCA5 UBE2Z LSM14A PACS1 CRIPT TSC22D2 TRMT6 AP1G2 MSL1 CDK12 KCNK4 CLPB BRD2 GSTP1 H2BC10 RBIS TEAD1 GOLGA6L6
C3orf38 NDUFA10 DDN MTX2 EGLN2 COG7 CMIP CEP55 PHF23 TIMM17A MAPRE1 RPUSD4 MED25 LST1 BOLA2 TLCD1 PPME1 PALB2 ARMC6 ATXN7L3 CDK4 SHLD1 GPR61 SLC4A5 BRAP
ATF1 PPHLN1 PCNX3 DPH2 CCNB1IP1 PHF13 MYBPHL FLII RNF41 CEBPA NIPBL DPY30 OGDH NAGLU MAD2L1BP OVOL2 EED CTDNEP1 SYVN1 KIAA1143 SHOC2 GOLGA8N KIF18B GET4 EGLN1
POC1A NUFIP1 USP38 LCMT1 PMM2 CTBP2 H2BC12 SCYL1 PAN2 MCRS1 TEAD3 NDUFC2 PPP1R14B PSME2 LTB4R2 BCDIN3D UTP6 PEF1 PBRM1 DTX2 EIF3J FSAF1 C12orf56 ZNF469 ZNF599
LLPH LIN37 DUSP5 USP1 KRTAP5-9 UCHL5 FMO1 RND1 DLST DIDO1 ZNF629 GABPB1 NDUFB9 ELP4 GTF2H2 TOMM70 ST20 MED24 OSBP CEP68 PRAMEF5 LRFN4 PITRM1 LIN54 APC
MRPS2 HMBS CYP27B1 CNOT11 TAF6L DAZAP2 RRAGA ZNF506 ANKRD11 ATP5MG KIF20B SMAGP CTSF LAMTOR1 LIN7C CYB5R4 MTCH2 NRAS DNAJB6 MEN1 LTBP3 ADAT3 CS TMT1A TXNDC17
WDR83 NDUFS1 NDUFB3 ATP6V0D1 SYNPO2L SNRPB2 PSMF1 ZNF335 DROSHA RAB10 SPAG5 USP4 CNIH2 PDZK1IP1 ARHGEF7 KRTAP5-3 TAF3 PLEKHN1 GRHL2 MARK2 NISCH MRPL37 DERL2 KAT7 FOXL2
YAF2 ELOF1 EIF4EBP1 YPEL1 TRAF2 MYG1 TUBD1 GOLGA6L10 OGFOD1 WHAMM ASH2L PSAT1 TRMT61A ARID2 HS6ST1 KIF22 SLC39A10 DPF1 YME1L1 ABCG1 LIG1 TYMS GPATCH4 CEP152 PROCA1
CAMLG GPHRA TSSK4 WWTR1 NPIPA5 RHOA BRD8 RHEB PPP1R3E USP19 DCAF4 CCNT1 CSDE1 QRICH1 OXA1L XYLT2 RTN3 SAMD4B PRKAR2A NRBF2 H2BC18 OR1E2 ZBTB39 BAZ1B FANCF
PGLS RARG VPS72 RPL13A INO80B LIG3 VCPIP1 PFKFB4 ATP23 TMEM127 NAA40 GPI CCDC12 FDX1 ZNHIT1 YJEFN3 NFATC2IP LINC02875 AKR7A3 CCDC85B TESMIN DALRD3 MAEA RIF1 UBIAD1
CTU1 SMARCD1 SMUG1 STRN3 PAGR1 BTAF1 BRMS1 SLC22A25 COG6 KRTAP10-9 DPH1 NDUFAF7 ACSL3 CABP4 POLR1G LENG1 H2BC15 MDM2 NDUFS8

Gene list: KU-19-19
